Organism: Homo sapiens
Source: Enrichr library Orphanet Augmented 2021
Set type: genes associated with a disease
Resource: http://www.orphadata.org/

Genes (100):
ADGRA2, MXRA8, LMOD1, DPT, C1S, FBLN5, TEK, PCOLCE, BGN, MMP2, FSTL1, RCN3, COPZ2, COL6A2, TPM2, POSTN, LIMS2, ELN, LRP1, SPARC, FBN1, C1QTNF5, LRRC32, ADGRL4, CRYAB,
TAGLN, OLFML3, FAP, LDB2, CCDC80, PCDH18, NID1, CCN4, MYL9, IGFBP7, FMOD, FBLN2, SSC5D, SGCD, COL5A3, COL16A1, C1R, HSPB6, EMILIN1, ACTA2, ADAMTSL1, LTBP2, SERPING1, FIBIN, COL6A3,
CDH11, HSPB7, LOX, COX7A1, COL5A1, CCN2, PODN, COL5A2, LAMA2, SULF1, COL6A1, HSPB2, THY1, FBXL7, DCN, DKK3, PLAC9, CD248, COL4A1, MXRA5, COL1A1, AEBP1, PAMR1, LOXL1, TGFB1I1,
ISLR, FNDC1, CXCL12, COL3A1, PDGFRA, LAMA4, MFAP4, DAAM2, OLFML2B, PDGFRB, MEDAG, PRRX1, EFEMP2, LUM, ADAMTS5, NID2, DDR2, ADAM33, ANGPTL2, MRGPRF, COL1A2, ADAMTS2, THBS2, HTRA1, CLEC3B

Gene set: Autosomal recessive cutis laxa type 1 ORPHA:90349
